# PD231284

Organism: Homo sapiens
Source: Probes & Drugs

Targets (13):
- ALDH1A1 (aldehyde dehydrogenase 1 family member A1): biochemical pActivity 4.55
- AMPC: biochemical pActivity 4.3
- CASP1 (caspase 1): biochemical pActivity 4.6
- CASP7 (caspase 7): biochemical pActivity 4.6
- ESR2 (estrogen receptor 2): biochemical pActivity 4.59
- GAA (alpha glucosidase): biochemical pActivity 4.55
- HPGD (15-hydroxyprostaglandin dehydrogenase): biochemical pActivity 4.5
- HSD17B10 (hydroxysteroid 17-beta dehydrogenase 10): biochemical pActivity 4.55
- KDM4E (lysine demethylase 4E): biochemical pActivity 4.5
- KMT2A (lysine methyltransferase 2A): biochemical pActivity 4.55
- MEN1 (menin 1): biochemical pActivity 4.55
- POLB (DNA polymerase beta): biochemical pActivity 4.6
- TGR: biochemical pActivity 4.25
